# progressive cerebellar ataxia

Organism: Homo sapiens
Source: Harmonizome dataset HPO Gene-Disease Associations
Set type: phenotype
Association: gene-phenotype associations by mapping disease genes to disease phenotypes
Measurement: association by data aggregation

Genes (14):
ATXN1, ATXN10, ATXN2, ATXN3, ATXN7, ATXN8, ATXN8OS, CACNA1A, KCNC3, KCND3, MVK, PPP2R2B, PRKCG, TTBK2

Link: http://compbio.charite.de/hpoweb/showterm?id=HP:0002073
